L-histidine transmembrane transport
Drosophila melanogaster, Gene Ontology annotations

The directed movement of L-histidine across a membrane.

Identifier: GO:0089709
Parent terms: is a aromatic amino acid transport; is a azole transmembrane transport; is a L-alpha-amino acid transmembrane transport
Aspect: biological process
Evidence codes: IEA electronic annotation

Genes annotated directly (1):
- tadr (torn and diminished rhabdomeres): involved in, IEA
